Bone_Dring04_23genes
Homo sapiens, GeneSigDB

Table 2 Nuclear Genes with significant mean differences between t(4;14) and non-t(4;14) cases arranged according to function (functions derived from LocusLink http://www.ncbi.nlm.nih.gov/LocusLink)

Tissue: Bone
Study organism: Human
Platform: affy_HG-U95Av2
Source paper: PMID 15355895, Table2d1

Genes (22):
MITF, ZFP36L1, WT1, MATR3, APEX2, H3C12, NSD2, KLF11, ATRX, YBX3, NRIP1, CDX1, PGAP2, PHOX2B, FOXO3, RBM39, ZMYND11, MYBL1, DEDD, ZKSCAN4, PTP4A1, RHOH
